Organism: Mus musculus
Source: miEAA, GO Annotations indirect mature

microRNAs (6):
mmu-miR-155-5p, mmu-miR-17-5p, mmu-miR-20a-5p, mmu-miR-26a-5p, mmu-miR-30e-5p, mmu-miR-425-5p

microRNA set: cellular response to methyl methanesulfonate (GO:0072703)
